# HEPARIN

Organism: Homo sapiens
Source: Harmonizome dataset DGIdb Drug Targets 2026
Set type: drug
Association: protein-drug associations by data aggregation and curation
Measurement: association by data aggregation

A highly sulfated linear glycosaminoglycan comprising complex patterns of uronic acid-(1->4)-D-glucosamine repeating subunits. Used as an injectable anticoagulant, it has the highest negative charge density of any known biological molecule. (Chemical Entities of Biological Interest Ontology, CHEBI_28304)

Genes (30):
- IL1RN (interleukin 1 receptor antagonist)
- SRGN (serglycin)
- HLA-DRB3 (major histocompatibility complex, class II, DR beta 3)
- TFPI2 (tissue factor pathway inhibitor 2)
- TPSB2 (tryptase beta 2)
- SLPI (secretory leukocyte peptidase inhibitor)
- SDC1 (syndecan 1)
- SERPINA5 (serpin family A member 5)
- LIPC (lipase C, hepatic type)
- SERPINC1 (serpin family C member 1)
- FGF4 (fibroblast growth factor 4)
- UCP2 (uncoupling protein 2)
- CCL21 (C-C motif chemokine ligand 21)
- HPSE (heparanase)
- F2 (coagulation factor II, thrombin)
- F10 (coagulation factor X)
- APOB (apolipoprotein B)
- SFTPA1 (surfactant protein A1)
- PLA2G2A (phospholipase A2 group IIA)
- NR5A1 (nuclear receptor subfamily 5 group A member 1)
- TFPI (tissue factor pathway inhibitor)
- CSNK1A1 (casein kinase 1 alpha 1)
- VWF (von Willebrand factor)
- CSNK2A1 (casein kinase 2 alpha 1)
- FCGR3B (Fc gamma receptor IIIb)
- TGM2 (transglutaminase 2)
- HSPA4 (heat shock protein family A (Hsp70) member 4)
- FCGR3A (Fc gamma receptor IIIa)
- SLC2A4 (solute carrier family 2 member 4)
- PIK3CG (phosphatidylinositol-4,5-bisphosphate 3-kinase catalytic subunit gamma)

Link: https://dgidb.org/results?searchType=drug&searchTerms=HEPARIN
